# 8,9-EET (HMDB02232)

Organism: Homo sapiens
Source: Enrichr library HMDB Metabolites
Set type: enzymes and proteins linked to a metabolite
Resource: http://www.hmdb.ca/downloads

Genes (24):
- CYP3A43 (cytochrome P450 family 3 subfamily A member 43)
- CYP2F1 (cytochrome P450 family 2 subfamily F member 1)
- CYP2C8 (cytochrome P450 family 2 subfamily C member 8)
- CYP2B6 (cytochrome P450 family 2 subfamily B member 6)
- CYP3A7 (cytochrome P450 family 3 subfamily A member 7)
- CYP2D6 (cytochrome P450 family 2 subfamily D member 6 (gene/pseudogene))
- CYP2A6 (cytochrome P450 family 2 subfamily A member 6)
- CYP2E1 (cytochrome P450 family 2 subfamily E member 1)
- CYP4B1 (cytochrome P450 family 4 subfamily B member 1)
- CYP2A13 (cytochrome P450 family 2 subfamily A member 13)
- CYP3A5 (cytochrome P450 family 3 subfamily A member 5)
- EPHX2 (epoxide hydrolase 2)
- CYP2S1 (cytochrome P450 family 2 subfamily S member 1)
- CYP2A7 (cytochrome P450 family 2 subfamily A member 7)
- CYP3A4 (cytochrome P450 family 3 subfamily A member 4)
- CYP1A1 (cytochrome P450 family 1 subfamily A member 1)
- CYP19A1 (cytochrome P450 family 19 subfamily A member 1)
- CYP2J2 (cytochrome P450 family 2 subfamily J member 2)
- CYP2C9 (cytochrome P450 family 2 subfamily C member 9)
- CYP1A2 (cytochrome P450 family 1 subfamily A member 2)
- CYP4Z1 (cytochrome P450 family 4 subfamily Z member 1)
- CYP2C19 (cytochrome P450 family 2 subfamily C member 19)
- CYP4X1 (cytochrome P450 family 4 subfamily X member 1)
- CYP1B1 (cytochrome P450 family 1 subfamily B member 1)
